Curated Gene Ontology annotations of one organism
Evidence codes: IDA direct assay

serine-type endopeptidase inhibitor activity (molecular function, GO:0004867)
- P85498 (Kunitz-type trypsin inhibitor alpha chain): enables, IDA PMID:18368297

Organism: Albizia kalkora
